# GO0005622 intracellular

Organism: Mus musculus
Source: miEAA, miRWalk GO mature

microRNAs (115):
- mmu-miR-146a-5p
- mmu-miR-23b-3p
- mmu-miR-192-5p
- mmu-miR-301b-3p
- mmu-miR-133a-3p
- mmu-miR-448-3p
- mmu-miR-134-5p
- mmu-miR-455-3p
- mmu-miR-142a-3p
- mmu-miR-221-3p
- mmu-miR-146b-5p
- mmu-miR-205-5p
- mmu-miR-128-3p
- mmu-miR-34a-5p
- mmu-miR-541-5p
- mmu-miR-486a-5p
- mmu-miR-149-5p
- mmu-miR-30a-5p
- mmu-miR-15b-5p
- mmu-miR-29b-3p
- mmu-miR-17-5p
- mmu-miR-93-5p
- mmu-miR-135a-5p
- mmu-miR-30c-5p
- mmu-miR-503-5p
- mmu-miR-20b-5p
- mmu-miR-26a-5p
- mmu-miR-125a-5p
- mmu-miR-21a-5p
- mmu-miR-181b-5p
- mmu-mir-29a
- mmu-miR-758-3p
- mmu-miR-195a-5p
- mmu-miR-125b-5p
- mmu-miR-451a
- mmu-miR-24-3p
- mmu-miR-132-3p
- mmu-miR-9-5p
- mmu-let-7b-5p
- mmu-miR-212-3p
- mmu-miR-181a-5p
- mmu-miR-140-5p
- mmu-miR-497a-5p
- mmu-miR-181a-1-3p
- mmu-miR-106a-5p
- mmu-miR-200b-3p
- mmu-miR-27b-3p
- mmu-miR-135b-5p
- mmu-let-7c-5p
- mmu-miR-1a-3p
- mmu-miR-219a-5p
- mmu-miR-30b-5p
- mmu-miR-16-5p
- mmu-miR-23a-3p
- mmu-miR-351-5p
- mmu-miR-210-3p
- mmu-miR-141-3p
- mmu-let-7a-5p
- mmu-miR-137-3p
- mmu-miR-200c-3p
- mmu-miR-18a-5p
- mmu-miR-126a-3p
- mmu-miR-29a-3p
- mmu-miR-7b-5p
- mmu-miR-133a-5p
- mmu-miR-155-5p
- mmu-miR-199a-3p
- mmu-miR-29c-3p
- mmu-miR-449a-5p
- mmu-miR-433-3p
- mmu-miR-122-5p
- mmu-miR-298-5p
- mmu-miR-103-3p
- mmu-miR-34b-5p
- mmu-miR-190a-5p
- mmu-miR-15a-5p
- mmu-let-7e-5p
- mmu-miR-19b-3p
- mmu-miR-148a-3p
- mmu-miR-145a-5p
- mmu-miR-92a-3p
- mmu-miR-324-3p
- mmu-miR-136-5p
- mmu-mir-137
- mmu-mir-483
- mmu-miR-124-3p
- mmu-miR-215-5p
- mmu-miR-429-3p
- mmu-miR-709
- mmu-miR-223-3p
- mmu-miR-30d-5p
- mmu-miR-20a-5p
- mmu-miR-297a-5p
- mmu-miR-107-3p
- mmu-miR-101a-3p
- mmu-mir-132
- mmu-miR-96-5p
- mmu-miR-30e-5p
- mmu-miR-322-5p
- mmu-let-7e
- mmu-miR-130a-3p
- mmu-miR-34c-5p
- mmu-miR-216a-5p
- mmu-miR-290a-3p
- mmu-miR-425-5p
- mmu-miR-7578
- mmu-miR-200a-3p
- mmu-miR-25-3p
- mmu-miR-511-3p
- mmu-miR-375-3p
- mmu-miR-466h-5p
- mmu-miR-214-3p
- mmu-miR-340-5p
- mmu-miR-362-5p
- mmu-miR-217-5p
